Organism: Homo sapiens
Source: Enrichr library Rummagene signatures
Set type: gene sets mined from supplementary tables of open-access papers
Resource: https://rummagene.com/

Labelled down (55):
MYH11, C1S, RAB3A, MYRIP, PTN, EGR2, PCOLCE, SERPING1, CCN1, TAGLN, SYTL5, PLN, CDK5R1, SYTL1, JUN, CNN1, C1QA, RAB37, SYTL4, RAB6D, MYO5A, CHM, RAB23, LUM, NEFH,
PPP1R12A, EGR1, RAB6C, SRF, SYTL2, IRAG1, ADAMTS1, SLC22A1, MGP, RAB6A, CCN2, OGN, CDK5, ABCC1, UNC13D, RAB27A, ACTG2, ACTA2, NR4A1, CFB, MLPH, ACTC1, BMP1, RAB27B, KLK1,
RAB10, ATF3, SHD, SERPINA3, ABCC4

Gene set: PMC2481428-gb-2008-9-6-r96-S2.xls-Anni Cluster Annotation Down genes-Unnamed 7
Study: PMC2481428
